FOXP4 (forkhead box P4)
Homo sapiens, ChEA3 tissue library, retina

Content: genes co-expressed with the factor in samples of this tissue

Co-expressed genes (300):
AGPAT1, FADS2, SUFU, ZFAND3, TBC1D13, NECTIN2, NCOR2, SF3A2, CD276, NCKAP5L, TTYH3, FAM234A, PTPN23, PIK3R2, XKR8, PSKH1, TBC1D10B, PRKCSH, GRAMD1A, ZDHHC1, SHB, PCBP1, SLC35C1, SKI, ATP13A1,
UBAC2, SEC61B, CYB5R3, NME4, PLXNB3, EEFSEC, SCAMP2, PGAP6, ARAP1, ZDHHC9, PAK4, TGFB1, ALG3, CCDC74A, OSTC, CIC, YIPF3, PPIB, YIF1A, CERS2, ABCD1, B3GALT6, BCR, RNF123, MAN2B1,
QARS, TMEM214, PLPPR2, SLC38A12, IL17RD, INTS5, PRRC2A, ERF, DAD1, DHCR7, RTKN, SPNS1, DNAJC4, RELA, MAGED1, CTDSP1, MOSPD3, TMEM115, TMEM179B, GPAA1, AKT1S1, ZC3H3, PCGF2, PTPN1, SF3B5,
SHISA5, NT5DC2, HPS1, ISOC2, BET1L, MAPK7, SYMPK, SMO, ALG12, GNG5, TMEM184B, NFIX, TMEM150A, TADA3, NSMF, BAHD1, CTSD, LRRC41, TM7SF2, CUL7, CRAT, STRA6, INO80B-WBP1, SLC35E4, SCAMP4,
STRN4, TMED9, RGS14, ACTMAP, ZMIZ2, TP53I3, AKT2, DPAGT1, NUCB1, PGLS, RAB5C, ATG2A, LRFN3, RFX1, GIT1, IDH2, GLMP, MSRB1, APH1A, RUSF1, SSNA1, SHBG, SLC4A2, SERF2, COPE,
YIPF2, CRB3, BAK1, AGTRAP, GLIS2, DVL3, CYB561D2, RNPEPL1, CCDC71, DAP, ABHD4, WBP1L, SLC67A1, PGD, NAGLU, EFNA4, SKIC2, TJAP1, OST4, SLC9A1, ZFPL1, SMIM1, NHERF1, TCTN3, B4GALT3,
SSH3, ARAF, TMUB1, HS1BP3, COMMD6, GYS1, GBA1, BAIAP2, PUDP, VASN, PLXNB1, CUTA, STARD3, SLC25A1, CCDC97, CEL, PRDM16, MEN1, DHRSX, FGFRL1, SYNGR2, ABR, MPND, HDAC10, SREBF2,
SDF4, DUSP7, G6PC3, IL17RC, TM9SF1, GPR137, TMEM120A, SPNS3, HYAL2, MDK, ATOX1, SLC35A4, CLPTM1, SNX17, NANOS3, BCKDK, NUDT22, LYPLA2, GSTT2B, INPPL1, CCDC61, CLEC18C, ACY1, COQ8B, PI4K2A,
EPHX1, SLC5A6, BMP6, SLC19A1, MPDU1, ARHGEF17, LMAN2, HOMER3, ANKRD52, HIGD2A, PTPA, DOK4, INTS15, SEC14L1, RNF26, TRAF7, ZBED3, ZNF628, NKIRAS2, CTDNEP1, GDF1, SIX5, MMS19, WDR24, INF2,
SLC33A2, MYRF, MYL6B, MED25, SMPD1, PLXNB2, PLEKHG6, SLC25A39, DMRTA1, MON1A, AC112497.1, SSR4, SSR2, CERS1, ARF4, SAMD4B, ADAM15, GSTK1, PIGT, PSENEN, SPNS2, BAG6, DPM2, ABCA2, MUL1,
FAM53C, TSC22D4, TPRN, PLCD1, MMP15, GBGT1, CDKN1C, SYTL3, PEX6, SELENON, FBXL9P, GPR143, RPN1, C1QTNF12, TMEM151A, HLA-H, SCAMP3, HYAL3, MVB12A, MAPKAPK3, ARSA, ALDH4A1, GSTP1, SURF4, FAM174C,
ANAPC2, CHST14, CNPY3, MT-CO1, PIP5K1C, MROH1, BMF, KIAA2013, MANF, MAN2A1, DOLK, COASY, FCGRT, UNC13D, DDOST, ARHGAP1, ABRACL, ANKS6, RP11-561N12.5, TREX1, PYGO2, EEIG1, ABL1, HAND2, DAGLA
